Organism: Arabidopsis thaliana
Source: AGRIS AtRegNet

Confirmed direct targets, PMID 25533953 (3):
AT4G28370, CESA4, PAL4

Transcription factor: LCL1 (AT5G02840)
